Organism: Homo sapiens
Source: Gene Ontology annotations
Aspect: biological process
Evidence codes: IEA electronic annotation; IMP mutant phenotype

Genes annotated directly (2):
- ACE2 (angiotensin converting enzyme 2): involved in, IMP PMID:18258853
- TACR1 (tachykinin receptor 1): involved in, IEA

GO term: angiotensin-mediated drinking behavior
The drinking behavior that is mediated by the action of angiotensin in the brain. Angiotensin stimulates the brain centers that control thirst.
Identifier: GO:0003051
Synonyms: angiotensin mediated drinking behavior
Parent terms: is a drinking behavior; part of brain renin-angiotensin system
